# EEF1E1

Organism: Homo sapiens
Source: miEAA, miRTarBase mature

microRNAs (13):
hsa-let-7b-5p hsa-miR-130b-5p hsa-miR-155-5p hsa-miR-3187-3p hsa-miR-4432 hsa-miR-4435 hsa-miR-4701-5p hsa-miR-4753-3p hsa-miR-499a-5p hsa-miR-548s hsa-miR-588 hsa-miR-766-5p hsa-miR-8087
